Organism: Homo sapiens
Source: Harmonizome dataset GO Biological Process Annotations
Set type: biological process
Association: gene-biological process associations from curated gene annotations
Measurement: association by literature curation

Genes (10):
ADRB1, BMP4, NRG1, AKAP6, MEF2C, GREM1, RBPJ, WNT3A, EFNB2, MYOCD

Gene list: positive regulation of cardiac muscle cell differentiation
Any process that activates or increases the frequency, rate or extent of cardiac muscle cell differentiation. (Gene Ontology, GO_2000727)
Link: http://amigo.geneontology.org/amigo/term/GO:2000727
